# Ultra-low vision with no light perception

Organism: Homo sapiens
Source: Human Phenotype Ontology gene annotations

Ultra-low vision with complete lack of light and form perception.

Genes with this phenotype in their diseases (1):
- ATOH7 (atonal bHLH transcription factor 7): persistent hyperplastic primary vitreous, autosomal recessive (OMIM:221900, 31/31)

Identifier: HP:0032287
Parent terms: is a Ultra-low vision
